Hydrophis stokesii: curated Gene Ontology annotations
Source: UniProt-GOA
Evidence codes: EXP inferred from experiment

extracellular region (cellular component, GO:0005576)
- P01381 (Alpha-elapitoxin-Ast2b): located in, EXP PMID:743209
- P01380 (Alpha-elapitoxin-Ast2a): located in, EXP PMID:743209
- P68412 (Short neurotoxin 1): located in, EXP PMID:743209
